L-glutamate transmembrane transporter activity (GO:0005313)
Caenorhabditis elegans, WormEnrichr library Coexpression Predicted GO Molecular Function 2018

Set type: genes predicted for the term from their co-expression with genes already linked to it

Genes (136):
aat-5 abt-4 AC3.5 ace-2 acox-1.4 ads-1 aldo-1 alh-3 alh-6 apy-1 aqp-7 asb-2 asp-5 avr-15 azin-1 B0303.11 bar-1 bcat-1 best-14 bli-3 C04E12.4 C14H10.3 C18B2.5 C31H5.6 C38H2.2
camt-1 cest-26 clp-1 cpna-1 cpz-2 csq-1 ctsa-2 ctsa-3.1 daf-12 dapk-1 dhcr-24 dlk-1 dnbp-1 eat-17 eat-6 elo-3 eppl-1 exc-15 F21D12.3 F22E12.1 F35C8.5 F56F10.1 fard-1 fshr-1 gba-1
gcp-2.1 gcst-1 gem-1 ges-1 glt-1 gon-1 got-1.2 gst-36 gta-1 haf-4 haf-9 hif-1 hmit-1.3 inx-16 ipgm-1 itr-1 K02F3.2 kcc-1 kcc-2 ketn-1 kin-2 klp-4 lev-11 lgc-50 lin-18
mbl-1 mca-2 mca-3 mct-3 mct-4 mgl-2 mop-25.1 mrp-1 msi-1 mxl-3 nep-2 nhx-4 nhx-8 nkb-1 nkb-3 pbo-4 pck-1 pcp-1 pcp-3 pde-4 pde-6 pept-3 pgp-10 pgp-3 plc-1
pmt-1 prdh-1 R07E3.1 R08F11.1 saeg-1 sdha-1 slo-2 sma-10 spl-1 spl-3 sulp-7 tat-2 tax-6 tbc-14 tdo-2 tnt-2 tom-1 tpa-1 tpi-1 tps-1 tps-2 trak-1 tub-2 vha-11 vha-16
vha-5 vha-6 Y16B4A.2 Y32F6A.4 Y32F6B.1 Y47G6A.5 Y70G10A.3 Y92H12A.2 zipt-2.1 zmp-3 zyx-1
